Gene set: recurrent gram-negative bacterial infections
Species: Homo sapiens
Database: Harmonizome dataset HPO Gene-Disease Associations
Description: Increased susceptibility to infection by gram-negative bacteria, as manifested by a medical history of repeated or frequent infections by these agents. (Human Phenotype Ontology, HP_0005420)
Link: http://compbio.charite.de/hpoweb/showterm?id=HP:0005420
Set type: phenotype
Association: gene-phenotype associations by mapping disease genes to disease phenotypes
Measurement: association by data aggregation

Genes (10):
CYBB NCF1 C7 CYBA CFI RPGR ITGB2 C6 C8B NCF2
